# (S)-(+)-Ibuprofen

Organism: Homo sapiens
Source: DSigDB
Evidence: approved drug, PubChem bioassay activity

Targets (7):
- CXCR2 (C-X-C motif chemokine receptor 2): IC50 0.1 uM
- AKR1C3 (aldo-keto reductase family 1 member C3): IC50 32.7 uM
- TARDBP (TAR DNA binding protein): Potency 25.1189 uM
- PTGS1 (prostaglandin-endoperoxide synthase 1): IC50 0.09865 uM; IC50 0.105 uM
- AKR1C2 (aldo-keto reductase family 1 member C2): IC50 42.4 uM
- PTGS2 (prostaglandin-endoperoxide synthase 2): IC50 0.73 uM
- CXCR1 (C-X-C motif chemokine receptor 1): IC50 0.1 uM
